positive regulation of apoptotic DNA fragmentation
Rattus norvegicus, Gene Ontology annotations

Any process that activates or increases the frequency, rate or extent of apoptotic DNA fragmentation.

Identifier: GO:1902512
Synonyms: positive regulation of DNA catabolic process during apoptosis; positive regulation of DNA catabolism during apoptosis; positive regulation of DNA fragmentation involved in apoptotic nuclear change; positive regulation of endonucleolytic DNA catabolic process involved in apoptosis; up regulation of apoptotic DNA fragmentation; up regulation of DNA catabolic process during apoptosis
Parent terms: is a regulation of apoptotic DNA fragmentation; is a positive regulation of DNA catabolic process
Regulates: positively regulates apoptotic DNA fragmentation
Aspect: biological process
Evidence codes: IMP mutant phenotype; ISO sequence orthology

Genes annotated directly (7):
- Igfbp3 (insulin-like growth factor binding protein 3): involved in, IMP PMID:15125883
- Gata5 (GATA binding protein 5): involved in, IMP PMID:25726415
- Bax (BCL2 associated X, apoptosis regulator): involved in, ISO
- Hsf1 (heat shock transcription factor 1): involved in, IMP PMID:21192280
- Il6 (interleukin 6): involved in, ISO
- Endog (endonuclease G): involved in, IMP PMID:16407272
- Casp3 (caspase 3): involved in, ISO
